Gene list: BL2448 (SMARCA4)
Species: Homo sapiens
Database: Harmonizome dataset NURSA Protein Complexes
Set type: protein complex
Association: protein-protein complex associations by identification of protein in complex recovered using IP-MS
Measurement: protein complex by immuno-precipitation followed by mass spectrometry

Genes (100):
- ACTG1 (actin gamma 1)
- ACTG2 (actin gamma 2, smooth muscle)
- ACTL6A (actin like 6A)
- C4B (complement C4B (Chido/Rodgers blood group))
- CPSF6 (cleavage and polyadenylation specific factor 6)
- CYP39A1 (cytochrome P450 family 39 subfamily A member 1)
- DBT (dihydrolipoamide branched chain transacylase E2)
- DCD (dermcidin)
- DDX17 (DEAD-box helicase 17)
- DDX21 (DExD-box helicase 21)
- DDX39A (DExD-box helicase 39A)
- DDX46 (DEAD-box helicase 46)
- DDX5 (DEAD-box helicase 5)
- DDX52 (DExD-box helicase 52)
- DLAT (dihydrolipoamide S-acetyltransferase)
- DLD (dihydrolipoamide dehydrogenase)
- DLST (dihydrolipoamide S-succinyltransferase)
- ECT2 (epithelial cell transforming 2)
- FAM161A (FAM161 centrosomal protein A)
- FHL3 (four and a half LIM domains 3)
- FUBP1 (far upstream element binding protein 1)
- GTF2I (general transcription factor IIi)
- HNRNPK (heterogeneous nuclear ribonucleoprotein K)
- HNRNPU (heterogeneous nuclear ribonucleoprotein U)
- HSP90AA1 (heat shock protein 90 alpha family class A member 1)
- HSP90AB1 (heat shock protein 90 alpha family class B member 1)
- HSPA1B (heat shock protein family A (Hsp70) member 1B)
- HSPA2 (heat shock protein family A (Hsp70) member 2)
- HSPA5 (heat shock protein family A (Hsp70) member 5)
- HSPA6 (heat shock protein family A (Hsp70) member 6)
- HSPA8 (heat shock protein family A (Hsp70) member 8)
- IGFBP3 (insulin like growth factor binding protein 3)
- IL3 (interleukin 3)
- KIF23 (kinesin family member 23)
- KLHL22 (kelch like family member 22)
- LDB2 (LIM domain binding 2)
- LDLR (low density lipoprotein receptor)
- LIG3 (DNA ligase 3)
- LMNA (lamin A/C)
- LOC100130283 (uncharacterized LOC100130283)
- MAD1L1 (mitotic arrest deficient 1 like 1)
- MATR3 (matrin 3)
- MKI67 (marker of proliferation Ki-67)
- MTA2 (metastasis associated 1 family member 2)
- NOLC1 (nucleolar and coiled-body phosphoprotein 1)
- NOP56 (NOP56 ribonucleoprotein)
- NPM1 (nucleophosmin 1)
- NUMA1 (nuclear mitotic apparatus protein 1)
- OGDH (oxoglutarate dehydrogenase)
- PBRM1 (polybromo 1)
- PCBP1 (poly(rC) binding protein 1)
- PCBP2 (poly(rC) binding protein 2)
- PCYT1A (phosphate cytidylyltransferase 1A, choline)
- PCYT1B (phosphate cytidylyltransferase 1B, choline)
- PDCD10 (programmed cell death 10)
- PDHX (pyruvate dehydrogenase complex component X)
- PELO (pelota mRNA surveillance and ribosome rescue factor)
- POLR1A (RNA polymerase I subunit A)
- POLR1B (RNA polymerase I subunit B)
- POLR1C (RNA polymerase I and III subunit C)
- POLR1E (RNA polymerase I subunit E)
- POLR1G (RNA polymerase I subunit G)
- PTBP1 (polypyrimidine tract binding protein 1)
- PURA (purine rich element binding protein A)
- RACGAP1 (Rac GTPase activating protein 1)
- RBBP7 (RB binding protein 7, chromatin remodeling factor)
- RBP7 (retinol binding protein 7)
- RFC1 (replication factor C subunit 1)
- RFC3 (replication factor C subunit 3)
- RFC4 (replication factor C subunit 4)
- RFC5 (replication factor C subunit 5)
- RPL19 (ribosomal protein L19)
- RPRD2 (regulation of nuclear pre-mRNA domain containing 2)
- RUVBL2 (RuvB like AAA ATPase 2)
- SMARCA4 (SWI/SNF related BAF chromatin remodeling complex subunit ATPase 4)
- SMARCC2 (SWI/SNF related BAF chromatin remodeling complex subunit C2)
- SMARCD1 (SWI/SNF related BAF chromatin remodeling complex subunit D1)
- SMARCE1 (SWI/SNF related BAF chromatin remodeling complex subunit E1)
- SNX16 (sorting nexin 16)
- SPTBN1 (spectrin beta, non-erythrocytic 1)
- STRN (striatin)
- TAF4 (TATA-box binding protein associated factor 4)
- TAF5 (TATA-box binding protein associated factor 5)
- TAF6 (TATA-box binding protein associated factor 6)
- TCOF1 (treacle ribosome biogenesis factor 1)
- TOP2A (DNA topoisomerase II alpha)
- TOP2B (DNA topoisomerase II beta)
- TPD52L2 (TPD52 like 2)
- TRIM21 (tripartite motif containing 21)
- TUBA1C (tubulin alpha 1c)
- TUBA3E (tubulin alpha 3e)
- TUBB (tubulin beta class I)
- TUBB2A (tubulin beta 2A class IIa)
- TUBB4B (tubulin beta 4B class IVb)
- TUBB6 (tubulin beta 6 class V)
- UBA52 (ubiquitin A-52 residue ribosomal protein fusion product 1)
- WRNIP1 (WRN helicase interacting protein 1)
- XRCC1 (X-ray repair cross complementing 1)
- XRCC5 (X-ray repair cross complementing 5)
- XRCC6 (X-ray repair cross complementing 6)
